# ZNF75D (zinc finger protein 75D)

Organism: Homo sapiens
Source: ChEA3 tissue library, all tissues
Content: genes co-expressed with the factor in samples of this tissue

Co-expressed genes (300):
IL33R CYSLTR2 RP11-603K19.1 RP11-20I20.1 FAM187B2P TRBJ1-4 NDST2 TNK1 IL24 VMP1 EXOC8 APOLD1 CERKL ABHD17AP6 RP5-837I24.1 UBE2L2 AC093162.5 MANSC4 PRICKLE2 XXBAC-B562F10.12 HIGD1AP17 TTC36 TRBV23-1 NANOGP5 ERAP1
RUNX2 SNAI3 SP3 GPR174 RESF1 RBL2 IGHV3-62 FAM91A1 CLIP4 BACH1 AC096582.9 CCL26 TMED1 PRKCH RP4-614C10.3 PIGY BIRC6 ZKSCAN5 GABPA MEF2A AC074141.3 PRELID3A RP1-39G22.4 TRBC1 CHSY3
PAN2 ZNF227 ST13P11 AC104451.2 MGAT2 PGS1 MBNL1 DOCK11 FCF1P1 PTPRC IRAK3 RBBP4P2 RP11-564A8.8 HNRNPA1P27 INHBA CD96 ACAD9 MIA3 NFE2L3P1 SLC12A6 GBP3 TRAF3IP3 DDX11L8 DOCK8 FGFR1OP2
ZNF841 RPL13AP23 SCAMP2 EIF2AK3 PCNX1 PTPN7 CH17-13I23.1 PTGDR RP11-73B2.6 MKNK1 AMD1 TRAJ42 FBXL5 SYF2P2 RP11-578F21.2 STAT5B PRUNE1P1 ATXN7 SMCHD1 MYCBP2 SACM1L AC007919.18 PDCD6IP SF3B1 RIPOR3
ZNF652P1 KLRB1 NSMAF FAM117A ETV6 TIGD7 DOCK10 OGT RP1-144F13.4 HHEX DAPK1 NBR1 SLFN5 TLR1 AKAP13 STK4 GVINP1 TRAV13-1 GPRIN3 LTA4H RIPOR2 TMC8 KRT89P AK4P4 TMEM14EP
SETP21 TRANK1 THAP2 TBCEL SPTLC1 ATXN7L1 KRT86 CRAMP1 MBTD1 HCG4B DPEP3 MGAT4A XPC HSPE1P19 JAML CYLD RNF213 RP11-356C4.6 ABTB3 RNF149 CDC42SE1 SLC2A3P2 PPP2R5A ATM NT5DC1
LEMD3 ANKRD44 CMTR2 RP11-491H9.3 RP11-435I10.3 R3HDM2 PPIAP28 ARHGAP9 RP3-401D24.1 RAB43P1 DRGX GZMOP TXK DDX17 TRAV5 CGGBP1 RP11-266K4.1 NLRC3 ZDBF2 DOCK2 RP5-1021I20.4 SP140L PCDHB8 C3orf86P CD247
RP13-726E6.2 HCFC2 MMAA IKZF1 ACOX2 CASP4 RP11-529F4.1 RP11-460G11.2 BTF3P9 LCP2 BBS9 NBPF11 CST7 COX5BP6 TXNIP PNRC1 CICP14 ZNF24 YWHAZP5 HSD17B1 ARFIP1 AC015688.3 TRAV1-1 POC1B-GALNT4 RELCH
CTSW EIF4E3 SSH2 PRDX2P4 HAPSTR1 VPS13C SDHAP1 RRP8 ALG1L13P DYNLT5 CTD-2114J12.1 IL16 BTN3A3 ZNF683 LMO7DN TET2 UBE2F-SCLY STAT2 RP11-340I6.6 RP11-314N13.10 WASHC5 MAP3K4 SPOPL PIK3CD LYN
PHB1P6 RP11-54I5.1 SMG1 DGKZP1 LRRK2 WIPF1 AC007326.1 AC013264.1 TBC1D10C PIKFYVE CHRM3 TRAPPC10 GPR180 CNOT6L ITPRIPL2 FYB1 PPM1A AKNA ADAMTS4 PARP14 TRDC RP11-44F14.1 EMB ABI1 SMARCA2
ZKSCAN8 DOK3 DEF6 FAM86FP CTC-432M15.3 TPT1 PARP4 BTBD1 ELK3 NBPF7P RAPGEF6 YPEL2 AC090958.5 DDX5 RP11-193H5.7 SLC35A5 SELPLG AC009961.5 PLPP6 RP5-1189B24.1 UTRN AL109927.1 LNPEP MEGF9 SLA
BMAL1 SSBP2 SORL1 NADSYN1 MAP3K1 GNRHR IL17RA PRKG2 ABHD3 LYST CTD-2244C20.1 CTC-512J14.7 KDM4C CD164 RUNX1 CYTIP RASSF3 IL6R RASA2 IFI44 RBM5 MKRN1 OTUD4 XXBAC-BPG181B23.6 FPGT
